Organism: Homo sapiens
Source: Harmonizome dataset Rummagene Transcription Factor Associations 2026
Set type: transcription factor
Association: gene-transcription factor associations from automated text-mining of biomedical literature
Measurement: association by text-mining

Genes (54):
- ALDOA (aldolase, fructose-bisphosphate A)
- ATP2A3 (ATPase sarcoplasmic/endoplasmic reticulum Ca2+ transporting 3)
- ETFA (electron transfer flavoprotein subunit alpha)
- FKBP1B (FKBP prolyl isomerase 1B)
- GADD45A (growth arrest and DNA damage inducible alpha)
- CMIP (c-Maf inducing protein)
- UQCRH (ubiquinol-cytochrome c reductase hinge protein)
- R3HDM4 (R3H domain containing 4)
- UBL4A (ubiquitin like 4A)
- BCL2L1 (BCL2 like 1)
- B2M (beta-2-microglobulin)
- FN3K (fructosamine 3 kinase)
- RAB1B (RAB1B, member RAS oncogene family)
- TPM3 (tropomyosin 3)
- HLA-B (major histocompatibility complex, class I, B)
- MAGED2 (MAGE family member D2)
- IFRD1 (interferon related developmental regulator 1)
- H1-2 (H1.2 linker histone, cluster member)
- HLA-C (major histocompatibility complex, class I, C)
- TMBIM1 (transmembrane BAX inhibitor motif containing 1)
- MLH3 (mutL homolog 3)
- CPNE5 (copine 5)
- PTGIR (prostaglandin I2 receptor)
- HLA-A (major histocompatibility complex, class I, A)
- DAP (death associated protein)
- H4C8 (H4 clustered histone 8)
- INF2 (inverted formin 2)
- LEPROT (leptin receptor overlapping transcript)
- GCLM (glutamate-cysteine ligase modifier subunit)
- DYNLL1 (dynein light chain LC8-type 1)
- PRR7 (proline rich 7, synaptic)
- RAB4A (RAB4A, member RAS oncogene family)
- VDAC3 (voltage dependent anion channel 3)
- SLC44A2 (solute carrier family 44 member 2 (CTL2 blood group))
- NCK2 (NCK adaptor protein 2)
- P2RX1 (purinergic receptor P2X 1)
- CLCN3 (Cl-/H+ antiporter 3)
- UBE2C (ubiquitin conjugating enzyme E2 C)
- HMGB1 (high mobility group box 1)
- CCDC92 (coiled-coil domain containing 92)
- MAP4K2 (mitogen-activated protein kinase kinase kinase kinase 2)
- ACTR3B (actin related protein 3B)
- RHOA (ras homolog family member A)
- TSPAN18 (tetraspanin 18)
- SPHK1 (sphingosine kinase 1)
- APP (amyloid beta precursor protein)
- SPINT2 (serine peptidase inhibitor, Kunitz type 2)
- ISCA1 (iron-sulfur cluster assembly 1)
- PTK2 (protein tyrosine kinase 2)
- ST3GAL3 (ST3 beta-galactoside alpha-2,3-sialyltransferase 3)
- CRAT (carnitine O-acetyltransferase)
- TALDO1 (transaldolase 1)
- SIAE (sialic acid acetylesterase)
- CAPZB (capping actin protein of muscle Z-line subunit beta)

Gene set: PMC11665843-SYB2-18-218-s001.pdf-164-PBX1_PBX1
Study: PMC11665843
